Organism: Homo sapiens
Source: Gene Ontology annotations
Aspect: biological process
Evidence codes: IBA biological aspect of ancestor; IDA direct assay; IEA electronic annotation; ISS sequence or structural similarity; TAS traceable author statement

Genes annotated directly (10):
- ZFYVE27 (zinc finger FYVE-type containing 27): involved in, ISS; IBA
- CASP3 (caspase 3): acts upstream of or within, IDA PMID:23954828
- BCAR1 (BCAR1 scaffold protein, Cas family member): involved in, ISS
- DOCK3 (dedicator of cytokinesis 3): involved in, TAS
- DDIT4 (DNA damage inducible transcript 4): involved in, ISS
- HAP1 (huntingtin associated protein 1): involved in, ISS; IBA; IEA
- NTRK1 (neurotrophic receptor tyrosine kinase 1): involved in, IDA PMID:15488758
- SOS1 (SOS Ras/Rac guanine nucleotide exchange factor 1): involved in, IEA
- AKT1S1 (AKT1 substrate 1): involved in, IEA
- NGF (nerve growth factor): involved in, IEA

GO term: neurotrophin TRK receptor signaling pathway
The series of molecular signals initiated by neurotrophin binding to its receptor on the surface of a target cell where the receptor possesses tyrosine kinase activity, and ending with the regulation of a downstream cellular process, e.g. transcription.
Identifier: GO:0048011
Synonyms: tropomyosin-receptor-kinase signaling
Parent terms: is a cell surface receptor protein tyrosine kinase signaling pathway; is a neurotrophin signaling pathway
